# benign familial hematuria

Organism: Homo sapiens
Source: Rat Genome Database disease ontology annotations
Evidence codes: EXP inferred from experiment; IAGP association of genotype and phenotype

A urinary system disease characterized by the presence of blood in the urine, thinning of the glomerular basement membrane and normal renal function that has material basis in heterozygous mutation in the COL4A3 gene or the COL4A4 gene on chromosome 2q36.3.

Genes annotated directly (13):
- CLCN5 (Cl-/H+ antiporter 5): IAGP from ClinVar; IAGP from ClinVar PMID:22876375
- COL4A1 (collagen type IV alpha 1 chain): IAGP from ClinVar; IAGP from ClinVar PMID:19344236; IAGP from ClinVar PMID:25741868
- COL4A3 (collagen type IV alpha 3 chain): IAGP PMID:19357112; IAGP from ClinVar PMID:24033266; IAGP from ClinVar PMID:25741868
- COL4A4 (collagen type IV alpha 4 chain): EXP from CTD; IAGP from ClinVar; IAGP from ClinVar PMID:11375996; 15 more
- COL4A5 (collagen type IV alpha 5 chain): IAGP from ClinVar; IAGP from ClinVar PMID:12028435; IAGP from ClinVar PMID:24304881; 1 more
- CUBN (cubilin): IAGP from ClinVar; IAGP from ClinVar PMID:15024727; IAGP from ClinVar PMID:25741868
- MYO1E (myosin IE): IAGP from ClinVar PMID:21756023
- NEK8 (NIMA related kinase 8): IAGP from ClinVar PMID:25741868
- NOTCH2 (notch receptor 2): IAGP from ClinVar
- NPHS2 (NPHS2 stomatin family member, podocin): IAGP from ClinVar PMID:10742096
- PLCE1 (phospholipase C epsilon 1): IAGP from ClinVar PMID:25741868
- PRPS1 (phosphoribosyl pyrophosphate synthetase 1): IAGP from ClinVar
- SLC34A1 (solute carrier family 34 member 1): IAGP from ClinVar PMID:25741868

Identifier: DOID:0111365
Synonyms: BFH; familial hematuria; MICROSCOPIC HEMATURIA; Thin-Basement-Membrane Nephropathy; thin membrane nephropathy; TMN
Parent terms: is a autosomal dominant disease; is a Hematuria
Child terms with annotated genes: Benign Familial Hematuria 2 (1); Benign Familial Hematuria 1 (2)
